increased mRNA splicing, via spliceosome
Schizosaccharomyces pombe, PomBase single-locus phenotype annotations

A cellular process phenotype observed in the vegetative growth phase of the life cycle in which the occurrence of mRNA splicing via the spliceosome is increased.

Identifier: FYPO:0003470
Synonyms: increased mRNA splicing, via spliceosome during vegetative growth; increased nuclear mRNA splicing, via spliceosome
Parent terms: is a abnormal mRNA splicing, via spliceosome

Genes whose perturbation gives this phenotype (2):
- rps2201 (40S ribosomal protein uS8): rps2201delta (deletion, Other) PMID:26670050
- cdc2 (cyclin-dependent protein kinase Cdk1/Cdc2): cdc2-I2mut (nucleotide_mutation, Not assayed or wild type, gel electrophoresis) PMID:8665408
